Organism: Mus musculus
Source: MSigDB 2026.2.Mm, Mammalian Phenotype Ontology

Members (16):
- Bicd2 (BICD cargo adaptor 2)
- Ccdc85c (coiled-coil domain containing 85C)
- Cfap206 (cilia and flagella associated protein 206)
- Eml1 (echinoderm microtubule associated protein like 1)
- Jam3 (junction adhesion molecule 3)
- Katnip (katanin interacting protein)
- Myo9a (myosin IXa)
- Nek1 (NIMA (never in mitosis gene a)-related expressed kinase 1)
- Rfx4 (regulatory factor X, 4 (influences HLA class II expression))
- Rnd3 (Rho family GTPase 3)
- Slx4 (SLX4 structure-specific endonuclease subunit)
- Smarcb1 (SWI/SNF related BAF chromatin remodeling complex subunit B1)
- Sptan1 (spectrin alpha, non-erythrocytic 1)
- Tal2 (T cell acute lymphocytic leukemia 2)
- Trim71 (tripartite motif-containing 71)
- Ulk4 (unc-51-like kinase 4)

Gene set: MP_OBSTRUCTIVE_HYDROCEPHALY
hydrocephaly due to a block in cerebrospinal fluid flow in the ventricular system
Exact source: MP:0000917
